P2RX1 (Homo sapiens): relations recorded in curated interaction databases

P2RX1 interacts with ARL10 (IntAct/BioGRID) [PMID 28514442, 33961781]; ARMCX3 (IntAct/BioGRID) [PMID 28514442]; ASIC1 (BioGRID) [PMID 33961781]; ATE1 (IntAct/BioGRID) [PMID 28514442, 33961781]; ATP1A3 (BioGRID) [PMID 33961781]; ATP2C1 (BioGRID) [PMID 33961781]; COA1 (BioGRID) [PMID 33961781]; CYBC1 (IntAct/BioGRID) [PMID 32296183]; FAM20B (BioGRID) [PMID 33961781]; FDFT1 (IntAct/BioGRID) [PMID 28514442, 33961781]; GLB1L2 (IntAct/BioGRID) [PMID 28514442, 33961781]; GMCL1 (IntAct/BioGRID) [PMID 28514442, 33961781]; GOLPH3 (IntAct/BioGRID) [PMID 28514442, 33961781]; GOLPH3L (IntAct/BioGRID) [PMID 28514442, 33961781]; HSPD1 (IntAct/BioGRID) [PMID 30021884]; ITPRIPL1 (BioGRID) [PMID 33961781]; OMA1 (IntAct/BioGRID) [PMID 28514442, 33961781]; P2RX2 (HPRD) [PMID 15313628]; PI4K2A (IntAct/BioGRID) [PMID 28514442]; PRMT9 (IntAct/BioGRID) [PMID 28514442, 33961781]; RAB21 (IntAct/BioGRID) [PMID 28514442]; SEC11A (BioGRID) [PMID 33961781]; SGPL1 (IntAct/BioGRID) [PMID 28514442, 33961781]; TMED8 (IntAct/BioGRID) [PMID 28514442, 33961781].